Organism: Mus musculus
Source: TransmiR v3, ChIP-seq

Level 1: binding at a predicted promoter (2):
mmu-mir-101c mmu-mir-6236

Transcription factor: Kdm3a (lysine (K)-specific demethylase 3A)
